# Endocardial cell, Heart

Organism: Homo sapiens
Source: CellMarker 2.0
Tissue: Heart
Condition: normal

Marker genes (12):
- CDH11 (cadherin 11): experiment (PMID 33203221)
- CDH5 (cadherin 5): experiment (PMID 31028265)
- ENG (endoglin): experiment (PMID 31028265)
- GATA5 (GATA binding protein 5): experiment (PMID 31028265)
- KLF2 (KLF transcription factor 2): experiment (PMID 31028265)
- MSX1 (msh homeobox 1): experiment (PMID 31028265)
- NFATC1 (nuclear factor of activated T cells 1): reported as NFATc; experiment (PMID 31028265)
- NOTCH4 (notch receptor 4): experiment (PMID 31028265)
- NPR3 (natriuretic peptide receptor 3): experiment (PMID 33203221, 34270902)
- PECAM: experiment (PMID 31028265)
- TBX20 (T-box transcription factor 20): experiment (PMID 31028265)
- TBX3 (T-box transcription factor 3): experiment (PMID 31028265)

Cell Ontology: CL:0002350
Papers: Human pre-valvular endocardial cells derived from pluripotent stem cells recapitulate cardiac pathophysiological valvulogenesis. Nature communications 2019 (PMID 31028265) | VEGF-B Promotes Endocardium-Derived Coronary Vessel Development and Cardiac Regeneration. Circulation 2020 (PMID 33203221) | Predicting cell-to-cell communication networks using NATMI. Journal of the American Chemical Society 2021 (PMID 34270902)
